Isolated growth hormone deficiency type 2
Homo sapiens, Enrichr library Rare Diseases GeneRIF Gene Lists

Set type: genes associated with a disease
Resource: https://www.ncbi.nlm.nih.gov/gene/about-generif

Genes (17):
- AR (androgen receptor)
- GH1 (growth hormone 1)
- GHRHR (growth hormone releasing hormone receptor)
- GHRL (ghrelin and obestatin prepropeptide)
- GHSR (growth hormone secretagogue receptor)
- GREB1 (growth regulating estrogen receptor binding 1)
- HESX1 (HESX homeobox 1)
- MC2R (melanocortin 2 receptor)
- OTX2 (orthodenticle homeobox 2)
- PNPLA6 (patatin like domain 6, lysophospholipase)
- PREPL (prolyl endopeptidase like)
- PTH (parathyroid hormone)
- RNPC3 (RNA binding region (RNP1, RRM) containing 3)
- SRSF1 (serine and arginine rich splicing factor 1)
- SRSF2 (serine and arginine rich splicing factor 2)
- STAT5B (signal transducer and activator of transcription 5B)
- XYLT1 (xylosyltransferase 1)
